Gene list: 30 host factors of SARS-CoV-2 in HEK293T-hACE2 cells with MOI 0.01 from CRISPR screen of Grodzki et al.
Species: Homo sapiens
Database: Enrichr library COVID-19 Related Gene Sets 2021
Set type: gene sets from coronavirus studies: infection signatures, host interactors and screen hits
Resource: https://maayanlab.cloud/covid19/

Genes (28):
ITFG2, RPS4Y1, EDC4, GUCY2D, RFXAP, LYSET, CDH2, FBXW10, WDR35, TBC1D7, DAZ3, INTS6, SLC30A1, BAX, TP53, DNM2, INTS12, WASL, CCZ1, SMCHD1, ERICH6B, ALG5, URAD, ARVCF, NPRL3,
TMEM39A, XRN1, KBTBD6
